Organism: Mus musculus
Source: Enrichr library Allen Brain Atlas
Set type: genes expressed above or below the brain average in a brain structure
Resource: http://www.brain-map.org/

Up-regulated or higher (301):
Abcc2, Abhd11, Acadm, Adamdec1, Adamtsl2, Adamtsl5, Adm, Agr2, Alkbh4, Allc, Alpk2, Angpt4, Anln, Ano4, APOBEC3B, Aqp9, Armcx5, Arrdc5, Asb9, Aspg, Atp5pf, Atp8b1, Atpsckmt, Axin1, B3galt4,
Bcl10, Bend3, Bmp8a, Bpifb1, C10ORF10, C12ORF65, C19ORF47, C1ORF158, C1ORF74, Cacng1, Calcb, Calhm4, Capza3, Casp8ap2, Cav1, Ccdc116, Ccne2, Ccs, Cdca7, Cdkal1, Cenpq, Cideb, Cldn12, Clrn3, Cmtm3,
Cnot6, Coq7, Cpa1, Cpap, Crygs, Ctrl, Cyp7a1, Cysltr2, Cyth2, Dbx1, Dcbld1, Ddit4l, Dennd2c, Dmbt1, Edem1, Efna4, Egf, Elf4, Emilin2, Ermp1, Esrrb, Esyt1, Fam124b, Fars2, Fbxo17,
Fbxo32, Fgf15, Fndc8, Folr2, Frg1, Frs3, Fshb, Galm, Gcsh, Gfral, Ghrh, Gjb1, Glra4, Gmps, Gpha2, Gphb5, Grhpr, Gsdme, Gsta3, Gstm1, Gsx2, Gtf3c5, Gtse1, Haus4, Hcrtr2,
Hhat, Hmmr, Hmox1, Hoxb13, Hsd17b2, Hspg2, Dap, Il17rc, Il22ra1, Il36a, Impg1, Inhbb, Insl5, Irak3, Itga3, Kank4, KIAA1324L, Kif12, Klf1, Klhl15, Klhl32, Klhl8, Krcc1, Krt16, Krt40,
Lcorl, Lctl, Lias, Lif, Lmbr1l, LOC101929327, Lrrc27, Mfsd6l, Mgp, Mkks, Mlana, Mmp3, Mnat1, Mocs3, Mpzl2, Mrgprf, Pip, Msto1, Mtap, Mtbp, Mto1, Mybphl, Myl12b, Myom3, Napsa,
Nat1, Nbeal2, Ncoa4, Nhlh1, Ninl, Nlrx1, Nod2, Nodal, Myc, Nsun4, Nudt7, Ocm, OR1I1, Or2b11, Ostn, Otor, Palb2, Parvg, Pcbd2, Pcdhac1, Pcyt1b, Pdgfrl, Pdlim2, Pdzd7, Peli3,
Pex14, Pgghg, Pglyrp2, Pgr, Phospho2, Pilrb1, Pkmyt1, Pla2g4a, Plac8, Pld1, Plek2, Plxna3, Pon3, Ppip5k2, Ppl, Prap1, Prodh2, Prrg4, Prrx2, Prss42, Qprt, Rab30, Rbm4b, Rcbtb2, Rel,
Relb, Riok1, Rnf115, Rubcnl, Rwdd2b, Ryk, S100b, Samd11, Samd3, Sarm1, Sectm1b, Serpina11, Spp1, Shcbp1, Shh, Shq1, Shroom1, Siah3, Sigmar1, Slamf1, Slc16a10, Slc16a3, Slc17a2, Slc18a3, Slc36a4,
Slc38a4, Slc45a3, Slc5a2, Slc6a9, Smpd2, Smurf1, Snx8, Sord, Spaca7, Spns3, Spsb2, Stat1, Steap4, Stk11ip, Stk24, Stk32a, Surf6, Sv2c, Syce2, Taf13, Taok2, Tas2r146-ps1, TAS2R41, TAS2R60, TAS2R7,
Tbc1d2b, Tbx15, Tbxas1, Tchhl1, Tfpi, Tgfb1i1, Thumpd1, Tjp3, Tll1, Tm7sf2, Tmc6, Tmed1, Tmem125, Tmem17, Tmem190, Tmem207, Tmem38b, Tmprss11a, Tmprss12, Tnfsf15, Tonsl, TPD52L3, Traf3, Traf7, Trdn,
Trim36, Trim8, Tsfm, Ttbk1, Ttc23l, Ttc9c, Ttll12, Ttn, Tubb4a, Ublcp1, Ufc1, Upf2, Upk1b, Usp39, Usp42, Usp50, Vars1, Wdr18, Wee2, Wnt2b, Wnt8b, Ythdf2, Zcwpw1, Zdhhc12, Zfp503,
ZNF384

Down-regulated or lower (300):
Acot2 Adgrl3 Agap2 Agbl5 Ajap1 Akap8l Ankrd39 Ap2a2 Arfgap1 Arhgap27 Arhgap33 Arrb2 Astn1 Axin2 Barhl2 Baz1b Bclaf1 Brd2 C12ORF55 C15ORF41 C2cd2l C4ORF29 C9ORF142 Hpca Cacna1g
Cacna2d1 Cacnb3 Camk1 Camk2a Camk2b Capn10 Casd1 Casp3 Casp6 Cbln1 Ccdc82 Ccnc Cd200r1l Cd2ap Cd47 Cdc42bpa Cdk5r1 Cebpa Celf2 Celf3 Celf4 Cfdp1 Chmp4c Clip2 Clk1
Clk4 Cnbp Cnot3 Commd7 Cpne7 Cpsf6 Cpsf7 Creld2 Ctnnb1 Cxadr Cyba Cyp46a1 Cyria Dbr1 Ddost Ddx17 Ddx5 Ddx50 Ddx6 Deaf1 Dgcr8 Disp3 Dkc1 Dlg4 Dlk2
Drp2 Dscaml1 E2f5 Ehd2 Eif2ak4 Eif4a2 Elmo2 Etv5 Exoc3l2 Fads2 Fbxl3 Fbxo22 Fhip1b Fkbp5 Gabbr1 Gal3st3 Gapdh Gcm2 Gdf1 Gdf6 Gja1 Glipr1l2 Glod4 Gnai1 Gnai2
Gpm6a Gpr146 Gpr20 Gpr26 Gpr83 Gria1 Gria2 Grik1 Grik3 Grik5 Grk3 Grm7 Hdgfl3 Hdhd5 Hectd4 Hmg20a Hmgn1 Hnrnpl Hnrnpm Hnrnpu Huwe1 Igfbpl1 Il10rb Il5ra Irf5
Itgal Itm2c Jam2 Jph4 Kctd12 Kif24 Klf5 Krabd3 Kynu Lancl1 Ldha Leng8 Limd2 Lingo3 Lonrf3 Lrrn2 Luc7l2 Man2c1 Mansc1 Map2k1 Map3k15 Mapk8ip3 METTL2A Mib2 Mlph
Mmd Morf4l2 Mov10 Mpp3 Mrpl14 Narf Ncald Ncf2 Ncoa5 Nedd4l Nktr Nnat Nop58 Npy1r Nr1i2 Nrm Ntsr2 Nwd1 Nxph3 Oaz1 Optc Osgep Pabpn1 Paf1 Pcdha10
Pcdha4 Pcdha7 Pcdhga10 Pcdhga12 Pcdhga8 Pcdhga9 Pcmtd2 Pcsk1 Pcsk2 Pdx1 Pdxp Pdzrn4 Pes1 Pgrmc1 Pisd Pla2g4f Plagl1 Plxnb2 Pole Postn Ppia Ppic Ppp1r17 Ppp6r1 Prkcg
Pkd1 Prkg1 Prm3 Psip1 Psme2 Ptpn2 Ptpn5 Ptprn Pum2 Qpctl Qrfpr Rab21 Rad21 Rapgef6 Rapgefl1 Rbm5 Rdh16 Reln Rfc5 Rhbdl1 Ripor2 Rnf114 Rnf25 Rpl21 Rsph4a
Safb Sbf2 Scn3a Sdc3 Sec61a1 Sfpq Sfxn1 Shisa7 Six2 Slc16a11 Slc17a9 Slc25a38 Slc2a13 Slc30a2 Slc6a17 Slc7a11 Smarca1 Smc3 Snx15 Sobp Sp4 Spop Sprn Srgap1 Srsf1
Srsf2 Sstr1 Stk32b Sumo2 Sycp1 Syne1 Syngap1 Synpr Syt1 Taar9 Tac1 Taf6 Thrap3 Tial1 Timp2 Tmc8 Tmem196 Tmem91 Tnc Tnfaip3 Tnrc6b Tob1 Tram1 Trank1 Trim40
Ttyh1 Tub Txn2 Ubtf Unc5d Unk Urm1 Usp27x Usp30 Utp23 Zbtb37 Zer1 Zfp207 Zfp445 Zfp512b Zfp523 Zfp827 Zic1 Zmiz2 Zmym4 Zmym5 Zmym6 Zmynd11 ZNF25 ZNF729

Gene list: r5 basal plate
